Organism: Canis lupus familiaris
Source: Gene Ontology annotations
Aspect: biological process
Evidence codes: IEA electronic annotation

Genes annotated directly (1):
- NKX3-1 (NK3 homeobox 1): involved in, IEA

GO term: positive regulation of androgen secretion
Any process that activates or increases the frequency, rate or extent of androgen secretion.
Identifier: GO:2000836
Parent terms: is a positive regulation of steroid hormone secretion; is a regulation of androgen secretion
Regulates: positively regulates androgen secretion
